# dna helicase complex

Organism: Homo sapiens
Source: Harmonizome dataset COMPARTMENTS Curated Protein Localization Evidence Scores
Set type: cellular component
Association: protein-cellular component associations by integrating evidence from manual literature curation
Measurement: association by literature curation

A protein complex that possesses DNA helicase activity. (Gene Ontology, GO_0033202)

Genes (14):
- INO80 (INO80 complex ATPase subunit)
- INO80C (INO80 complex subunit C)
- INO80B (INO80 complex subunit B)
- INO80E (INO80 complex subunit E)
- TFPT (TCF3 fusion partner)
- YY1 (YY1 transcription factor)
- RUVBL2 (RuvB like AAA ATPase 2)
- RUVBL1 (RuvB like AAA ATPase 1)
- ACTR5 (actin related protein 5)
- ACTR8 (actin related protein 8)
- NFRKB (nuclear factor related to kappaB binding protein)
- UCHL5 (ubiquitin C-terminal hydrolase L5)
- MCRS1 (microspherule protein 1)
- ACTL6A (actin like 6A)
